Signature: Leukemia_Bradbury05_23genes_AssociatedProteinsPMBC
Species: Homo sapiens
Database: GeneSigDB
Description: Table S1 Expression of deacetylases and associated proteins in peripheral blood mononuclear cells (PBMC) from four normal donors measured by RTQ-PCR
Tissue: Leukemia
Study organism: Human
Platform: RT-PCR
Source paper: PMID 16121216, TableS11

Genes (21):
HDAC8, SIRT3, SIRT4, HDAC10, SIRT5, SIRT6, RBBP7, SIRT1, HDAC11, HDAC1, HDAC6, HDAC2, HDAC3, SIRT7, SIN3A, SIRT2, HDAC4, RBBP4, HDAC5, HDAC9, KMT2A
